# THAP1 (THAP domain containing 1)

Organism: Homo sapiens
Source: ChEA3 tissue library, colon
Content: genes co-expressed with the factor in samples of this tissue

Co-expressed genes (300):
KRT18P17, HSPD1P10, RP11-174O3.1, CTNNA1P1, TAF13, DBR1, KRTDAP, CATSPERD, FNDC7, KATNA1, ASB10, ALLC, EVPLL, SPATA22, TNFRSF10D, TEKT3, YWHAQP7, RP11-959F10.6, CD55, MSH4, SLC25A20P1, ZNF92, GTF2B, IL17F, CTB-164L20.1,
GARIN5B, SLC22A16, ADAM5, IL31, AC107982.4, CFAP53, C20orf173, SPATA31H1, RANBP6, CFAP161, AC016831.6, TWF1P1, RPSAP52, DIPK2A, RP11-29H23.5, TMEM38A, HIPK4, SPINK8, RP11-2C24.5, RP11-849F2.7, RHOT1P3, CCNB1IP1P1, KRT8P12, GUCY2D, DLX2,
SKP1P1, TUBB8P7, UBTFL6, RFPL3S, SLC22A10, IFNWP2, PCDHAC1, MRPL22, TAF7L, SLC6A3, VHLL, PRX, DCDC2C, RP3-477O4.5, DNAI2, CCDC62, MAP1LC3B2, RSPH10B2, RNF148, ATP6V1E1P1, IFNA2, TMEM81, SPACDR, CFAP45, RP11-342M1.6,
SPTY2D1, SLC6A13, EEF1DP8, TMED7-TICAM2, HNRNPCP1, OR2C1, FAM47B, TXNL4B, SPMAP1, IFITM10, ANKRD26P1, CCDC121, LATS2, CTB-60E11.11, ZBTB11, FABP12, AP000438.4, IL17B, SLC7A5P1, CTSLP1, TTC41P, COPS4, MGME1, RP11-113K21.3, SREK1IP1,
OR4D2, GPR156, RPL7P50, RP11-102M11.1, SIRT4, RPS27P29, GNAT1, AC090286.2, GS1-124K5.2, RP11-723O4.3, DNAJA1, NACA3P, SKA2, CFAP20, IFNA12P, WDR49, SPAG6, GAGE10, RP11-644F5.15, TNXA, GHC-602D8.2, ZNF34, RP11-361M10.3, FBXO33, TUBA3GP,
CTD-3105H18.4, RP3-382I10.7, VN1R11P, PCDHA13, LSM1, DRC11L, NUP210L, RP11-178C3.1, HSF2, RP11-582E3.4, KLHL15, TRIAP1, TFAMP1, RPL24P4, ALOXE3, HSPA4, AC024937.2, GOLGA6A, ULBP3, RP11-125O5.2, KCNJ4, TBPL1, RPL4P4, CPLX4, PSD2,
RPSAP61, BICD1P1, PCDHA1, C1DP2, PCDHA8, AK6, TEX29, DNAH17, SLC38A2, KANSL2, ZNF143, MEX3C, AL590763.5, CCNT1, NUTM2F, DCDC2B, CTD-2184D3.1, PEX12, ATP6V1C1, ATP5F1EP2, ZNF597, RP11-1E1.2, RP11-314A20.1, SLC10A5P1, NOCT,
FUT5, PAPOLB, RP11-1035H13.3, RP11-256K7.1, EEF1A1P4, HSP90AA6P, BFSP1, INIP, ZNF878, ACTG1P10, MAD2L1BP, GPR75, TXNL1, B3GNT4, RP11-29H23.6, RP11-1259L22.2, DCT, C1DP4, AC109829.1, RP11-792A8.1, ACTA1, CFAP43, RP4-791K14.2, TFB2M, ENDOU,
ATP6V1A, RP3-337H4.6, SCGB1D1, RP11-434D2.11, FUNDC1, RSPH10B, RAET1L, ZKSCAN8P2, CTSLP6, EEF1A1P9, GS1-124K5.12, ZNF77, SEZ6, CST9L, CDKL4, RP11-1167A19.6, DNAJC8, VN1R13P, SNX16, TAF4B, WDR47, FUNDC2, COXFA4, POLG2, MRPL47,
RP11-54C4.2, CRYBA1, ZSCAN12P1, SLCO1B7, LGALS13, AC098592.6, NFYA, HSP90AB2P, SLC22A14, RYBP, RP1-127B20.4, EIF5A2P1, TUBB8, NUTM2E, ACTBP1, RIIAD1, TEKT1, FKBPL, ALKBH1, RP11-287D1.3, CITED1, SLC10A6, RYR1, TIGD3, TPRX2,
MRPL33, ANKRD42, HSPA8P8, LINC00266-2P, LDHAP7, RP11-876N24.1, CTD-3138B18.4, ZNF823, NUP54, CHRNA10, RLN3, YTHDF2, GNPDA1, GSC2, CTRB2, CHRM1, AC093616.4, SKP1, RBBP5, PLD6, EEF1A1P1, DUSP14, BTG3, RPS4XP17, POTEE,
HSF5, HAT1, RP11-651P23.4, LGALS16, AMD1, SMARCA5, RP11-727F15.14, PSMA3, FKBP14, HRH1, RLF, CHMP5, RPL39P5, RP11-665C16.9, TBC1D15, KCNS1, CPNE9, ATP5MC1P4, RP11-147I3.1, MEIOB, AP000580.1, RP13-492C18.2, EEF1A1P19, PYGM, RP11-767N6.2
